neural plate morphogenesis
Rattus norvegicus, Gene Ontology annotations

The process in which the anatomical structures of the neural plate are generated and organized. The neural plate is a specialized region of columnar epithelial cells in the dorsal ectoderm that will give rise to nervous system tissue.

Identifier: GO:0001839
Parent terms: is a morphogenesis of embryonic epithelium; part of neural plate development
Child terms with annotated genes: neural plate elongation (5); neural plate formation (1)
Aspect: biological process
Evidence codes: ISO sequence orthology

Genes annotated directly: acts upstream of or within, ISO (4):
Epb41l5 Fgf8 Nog Tbxt

Further genes annotated to more specific terms (6):
- Dvl2 (dishevelled segment polarity protein 2)
- Htt (huntingtin)
- Dvl1 (dishevelled segment polarity protein 1)
- Zfp84 (zinc finger protein 84)
- Zfp568 (zinc finger protein 568)
- Vangl2 (VANGL planar cell polarity protein 2)
